# PMC8335898-12864 2021 7904 MOESM3 ESM.xlsx-up Fts1 Vs Fs1-Unnamed 13

Organism: Homo sapiens
Source: Enrichr library Rummagene signatures
Set type: gene sets mined from supplementary tables of open-access papers
Resource: https://rummagene.com/

Labelled up (37):
BRD2, GFPT1, KRT2, FOXO3, RPS4X, ZBTB18, PTBP3, NR0B2, RAB1B, SOCS6, LIMA1, INPPL1, RAB1C, SRSF4, MB21D2, TMSB4X, SAT1, RTL1, ARHGEF2, WAPL, APTX, SRSF6, TPT1, RPSA, ACTB,
MAGI1, RPSA2, NTNG2, PBRM1, TUBA1A, KAT6B, BOD1L1, TPT1P8, ZBED6, CFDP1, SON, HMGN2

Study: PMC8335898
